Organism: Homo sapiens
Source: Probes & Drugs

Targets (5):
- MAPT (microtubule associated protein tau): biochemical pActivity 4.7
- LMNA (lamin A/C): biochemical pActivity 4.65
- KDM4E (lysine demethylase 4E): biochemical pActivity 4.5
- HPGD (15-hydroxyprostaglandin dehydrogenase): biochemical pActivity 4.65
- ALDH1A1 (aldehyde dehydrogenase 1 family member A1): biochemical pActivity 4.4

Compound: WAY-385377
